# nuclear vitamin D receptor binding

Organism: Mus musculus
Source: Gene Ontology annotations
Aspect: molecular function
Evidence codes: IBA biological aspect of ancestor; IEA electronic annotation; IPI physical interaction; ISO sequence orthology; ISS sequence or structural similarity

Binding to a nuclear vitamin D receptor, a nuclear receptor that mediates the action of vitamin D by binding DNA and controlling the transcription of hormone-sensitive genes.

Genes annotated directly (9):
- Taf7 (TATA-box binding protein associated factor 7): enables, IEA; ISO
- Taf11 (TATA-box binding protein associated factor 11): enables, IEA; ISO
- Rxra (retinoid X receptor alpha): enables, IEA; ISO
- Snw1 (SNW domain containing 1): enables, ISO; ISS
- Med1 (mediator complex subunit 1): enables, IBA; ISO; IEA
- Ncoa6 (nuclear receptor coactivator 6): enables, ISO
- Rxrb (retinoid X receptor beta): enables, ISO
- Hr (Hr, lysine demethylase and nuclear receptor corepressor): enables, ISO
- Tob2 (transducer of ERBB2, 2): enables, IPI with Vdr (has input Vdr) PMID:18358842

Identifier: GO:0042809
Synonyms: VDR binding
Parent terms: is a nuclear receptor binding
